# GOBP_DETOXIFICATION_OF_NITROGEN_COMPOUND

Organism: Homo sapiens
Source: MSigDB 2026.2.Hs, GO biological process

detoxification of nitrogen compound

Members (6):
- TST (thiosulfate sulfurtransferase)
- GSTM1 (glutathione S-transferase mu 1)
- MTARC1 (mitochondrial amidoxime reducing component 1)
- MTARC2 (mitochondrial amidoxime reducing component 2)
- GSTM2 (glutathione S-transferase mu 2)
- GSTM3 (glutathione S-transferase mu 3)

Exact source: GO:0051410
